# abnormal eye distance/ position

Organism: Mus musculus
Source: Mouse Genome Informatics, Mammalian Phenotype annotations of single-gene genotypes

abnormal placement of the eyes in relation to each other or in relation to other craniofacial structures

Genes whose perturbation gives this phenotype (13):
- Dst (dystonin): Dst<dt-J>/Dst<dt-J> PMID:16087202
- Hectd1 (HECT domain E3 ubiquitin protein ligase 1): Hectd1<opm>/Hectd1<opm> PMID:17442300; Hectd1<Gt(XC266)Byg>/Hectd1<Gt(XC266)Byg> PMID:17442300
- Zic2 (zinc finger protein of the cerebellum 2): Zic2<Ku>/Zic2<Ku> PMID:18617531
- Cm (coloboma deletion region): Cm/+
- Dzip1l (DAZ interacting protein 1-like): Dzip1l<warpy>/Dzip1l<warpy> PMID:28530676
- Ranbp1 (RAN binding protein 1): Ranbp1<Gt(S17-6E1)1.1Sor>/Ranbp1<Gt(S17-6E1)1.1Sor> PMID:25452572
- Tom1l2 (target of myb1-like 2 (chicken)): Tom1l2<Gt(XG909)Byg>/Tom1l2<+> PMID:18343975
- Otx2 (orthodenticle homeobox 2): Otx2<tm1Sia>/Otx2<+> PMID:7590242
- Mut1154: Mut1154/Mut1154<+>
- Pitx3 (paired-like homeodomain transcription factor 3): Pitx3<ak>/Pitx3<ak> PMID:4970465
- Pitx2 (paired-like homeodomain transcription factor 2): Pitx2<tm1.1Dmm>/Pitx2<tm2Sac> PMID:21898763
- Ptpn11 (protein tyrosine phosphatase, non-receptor type 11): Ptpn11<tm4.2Bgn>/Ptpn11<+> PMID:21339643
- Itgb1 (integrin beta 1 (fibronectin receptor beta)): Itgb1<tm2Son>/Itgb1<tm2Son> PMID:9553049

Further genes annotated to more specific terms (80):
- Ift57 (intraflagellar transport 57)
- Dnmt3b (DNA methyltransferase 3B)
- Ror2 (receptor tyrosine kinase-like orphan receptor 2)
- Ltbp3 (latent transforming growth factor beta binding protein 3)
- b2b1709Clo
- Rreb1 (ras responsive element binding protein 1)
- Foxf2 (forkhead box F2)
- b2b2153Clo
- Thim (thymoma insertional mutation)
- b2b2012Clo
- Fgfr3 (fibroblast growth factor receptor 3)
- Pfas (phosphoribosylformylglycinamidine synthase (FGAR amidotransferase))
- Fgfr2 (fibroblast growth factor receptor 2)
- Tpo (thyroid peroxidase)
- Map3k1 (mitogen-activated protein kinase kinase kinase 1)
- Disp1 (dispatched RND transporter family member 1)
- Mks1 (MKS transition zone complex subunit 1)
- Zeb1 (zinc finger E-box binding homeobox 1)
- Ift27 (intraflagellar transport 27)
- Fgfr1 (fibroblast growth factor receptor 1)
- Twsg1 (twisted gastrulation BMP signaling modulator 1)
- B3glct (beta-3-glucosyltransferase)
- Snrnp200 (small nuclear ribonucleoprotein 200 (U5))
- L1cam (L1 cell adhesion molecule)
- Arsb (arylsulfatase B)
- Slc39a13 (solute carrier family 39 (metal ion transporter), member 13)
- Sirt1 (sirtuin 1)
- Dvl3 (dishevelled segment polarity protein 3)
- Ctnnb1 (catenin beta 1)
- Lztr1 (leucine-zipper-like transcriptional regulator, 1)
- Fat1 (FAT atypical cadherin 1)
- Foxh1 (forkhead box H1)
- Shh (sonic hedgehog signaling molecule)
- Ddr2 (discoidin domain receptor family, member 2)
- Dync2h1 (dynein cytoplasmic 2 heavy chain 1)
- Fgf9 (fibroblast growth factor 9)
- Col2a1 (collagen, type II, alpha 1)
- Nrtn (neurturin)
- Nosip (nitric oxide synthase interacting protein)
- Inhba (inhibin beta-A)
- Cisd2 (CDGSH iron sulfur domain 2)
- Alx4 (aristaless-like homeobox 4)
- Bey (bulgy-eye)
- Mmp14 (matrix metallopeptidase 14 (membrane-inserted))
- Sh3pxd2b (SH3 and PX domains 2B)
- Gcn1 (GCN1 activator of EIF2AK4)
- Raf1 (Raf1 proto-oncogene, serine/threonine kinase)
- Amotl2 (angiomotin-like 2)
- Sos1 (SOS Ras/Rac guanine nucleotide exchange factor 1)
- Mut1293
- Pdcd1 (programmed cell death 1)
- Sp8 (trans-acting transcription factor 8)
- Crkl (Crk like proto-oncogene, adaptor protein)
- Abca5 (ATP-binding cassette, sub-family A member 5)
- Kras (Kras proto-oncogene, GTPase)
- Tcof1 (treacle ribosome biogenesis factor 1)
- Pgap1 (post-GPI attachment to proteins 1)
- Itgb1bp1 (integrin beta 1 binding protein 1)
- b2b2012.2Clo
- Pcsk6 (proprotein convertase subtilisin/kexin type 6)
- Idua (iduronidase, alpha-L)
- Mthfr (methylenetetrahydrofolate reductase)
- Wdr11 (WD repeat domain 11)
- Tbx15 (T-box 15)
- Acvr2a (activin receptor IIA)
- Gena359
- Alkal2 (ALK and LTK ligand 2)
- b2b2153.2Clo
- Zfp469 (zinc finger protein 469)
- Lhfpl2 (lipoma HMGIC fusion partner-like 2)
- Lmna (lamin A)
- Hesx1 (homeobox gene expressed in ES cells)
- Lpar1 (lysophosphatidic acid receptor 1)
- Prickle1 (prickle planar cell polarity protein 1)
- frg
- Tet1 (tet methylcytosine dioxygenase 1)
- Cripto (cripto, EGF-CFC family member)
- Tmem53 (transmembrane protein 53)
- Hnrnph2 (heterogeneous nuclear ribonucleoprotein H2)
- Ptch1 (patched 1)

Identifier: MP:0001299
Synonyms: eye distance/ position abnormalities
Parent terms: is a abnormal eye morphology
Child terms with annotated genes: ocular hypertelorism (32); exophthalmos (25); cyclopia (18); ocular hypotelorism (11); enophthalmos (12); vertical orbital dystopia (1)
